decreased interleukin-12 secretion
Mus musculus, Mouse Genome Informatics, Mammalian Phenotype annotations of single-gene genotypes

reduction in the production or release of a heterodimeric cytokine that plays a role in innate and adaptive immune responses; it is produced by dendritic cells, macrophages and a variety of other immune cells and plays a role in the stimulation of interferon-gamma production by T-cells and natural killer cells

Identifier: MP:0008664
Synonyms: decreased cytotoxic lymphocyte maturation factor secretion; decreased IL-12 p70 secretion; decreased IL-12 secretion; decreased IL12 secretion; decreased interleukin-12 p70 secretion; decreased natural killer cell stimulatory factor secretion
Parent terms: is a abnormal interleukin-12 secretion

Genes whose perturbation gives this phenotype (31):
- Apba3 (amyloid beta precursor protein binding family A member 3): Apba3<tm1.2Ski>/Apba3<tm1.2Ski> PMID:21778228
- Bcl3 (B cell leukemia/lymphoma 3): Bcl3<tm1Sbn>/Bcl3<tm1Sbn> PMID:9133427
- Ccr6 (C-C motif chemokine receptor 6): Ccr6<tm1(EGFP)Irw>/Ccr6<tm1(EGFP)Irw> PMID:18258848; Ccr6<tm1Lira>/Ccr6<tm1Lira> PMID:17694574
- Cd28 (CD28 antigen): Cd28<tm1Pjl>/Cd28<tm1Pjl> PMID:12752681
- Cd36 (CD36 molecule): Cd36<tm1Frm>/Cd36<tm1Frm> PMID:16061696
- Clec4b1 (C-type lectin domain family 4, member b1): Clec4b1<em#Tsak>/Clec4b1<em#Tsak> PMID:27887882
- Clic4 (chloride intracellular channel 4): Clic4<tm1.1Aidi>/Clic4<tm1.1Aidi> PMID:21469130
- Flt3 (FMS-like tyrosine kinase 3): Flt3<m1Btlr>/Flt3<m1Btlr> PMID:20457904
- Gadd45b (growth arrest and DNA-damage-inducible 45 beta): Gadd45b<tm1Flv>/Gadd45b<tm1Flv> PMID:14691480
- Gstt2 (glutathione S-transferase, theta 2): Gstt2<em1Rmah>/Gstt2<em1Rmah> PMID:39201633
- H2-Ab1 (histocompatibility 2, class II antigen A, beta 1): H2-Ab1<b-tm1.1Sish>/H2-Ab1<b-tm1.1Sish> PMID:19917682
- Il15 (interleukin 15): Il15<tm1Imx>/Il15<tm1Imx> PMID:15845528
- Klra17 (killer cell lectin-like receptor, subfamily A, member 17): Klra17<tm1.1Apma>/Klra17<tm1.1Apma> PMID:19075287
- Lat2 (linker for activation of T cells family, member 2): Lat2<tm1Wz>/Lat2<tm1Wz> PMID:22308309
- Marchf1 (membrane associated ring-CH-type finger 1): Marchf1<tm1.1Sish>/Marchf1<tm1.1Sish> PMID:19917682
- Mavs (mitochondrial antiviral signaling protein): Mavs<tm1Camb>/Mavs<tm1Camb> PMID:22105994
- Mex3c (mex3 RNA binding family member C): Mex3c<tm1Aki>/Mex3c<tm1Aki> PMID:24706898
- Mir378b (microRNA 378b): Mir378b<em#Yoo>/Mir378b<em#Yoo> PMID:34067003
- Myd88 (myeloid differentiation primary response gene 88): Myd88<tm1Aki>/Myd88<tm1Aki> PMID:17159982
- Nfkbiz (nuclear factor of kappa light polypeptide gene enhancer in B cells inhibitor, zeta): Nfkbiz<tm1Aki>/Nfkbiz<tm1Aki> PMID:15241416
- Peli1 (pellino 1): Peli1<tm1Tigm>/Peli1<tm1Tigm> PMID:19734906; Peli1<tm1.1Arte>/Peli1<tm1.1Arte> PMID:22902624
- Siglec1 (sialic acid binding Ig-like lectin 1, sialoadhesin): Siglec1<tm1Croc>/Siglec1<tm1Croc> PMID:22851711
- Slc15a4 (solute carrier family 15, member 4): Slc15a4<m1Btlr>/Slc15a4<m1Btlr> PMID:21045126; Slc15a4<tm1Tkyo>/Slc15a4<tm1Tkyo> PMID:21277849
- Spp1 (secreted phosphoprotein 1): Spp1<tm1Rit>/Spp1<tm1Rit> PMID:10657301
- Tlr2 (toll-like receptor 2): Tlr2<tm1Aki>/Tlr2<tm1Aki> PMID:11431423
- Tlr6 (toll-like receptor 6): Tlr6<tm1Aki>/Tlr6<tm1Aki> PMID:11431423
- Tnfrsf9 (tumor necrosis factor receptor superfamily, member 9): Tnfrsf9<tm1Byk>/Tnfrsf9<tm1Byk> PMID:12752681
- Tnip1 (TNFAIP3 interacting protein 1): Tnip1<Gt(E059E05)Wrst>/Tnip1<Gt(E059E05)Wrst> PMID:22011580
- Traf6 (TNF receptor-associated factor 6): Traf6<tm1Ywc>/Traf6<tm1Ywc> PMID:14499111
- Trib1 (tribbles pseudokinase 1): Trib1<tm1Aki>/Trib1<tm1Aki> PMID:17724128
- Trpm2 (transient receptor potential cation channel, subfamily M, member 2): Trpm2<tm1.1Alp>/Trpm2<tm1.1Alp> PMID:21709234
